Organism: Dictyostelium discoideum
Source: Gene Ontology annotations
Aspect: biological process
Evidence codes: IBA biological aspect of ancestor

Genes annotated directly: involved in, IBA (5):
- DDB_G0273139 (hypothetical protein)
- DDB_G0273611 (hypothetical protein)
- DDB_G0285287 (hypothetical protein)
- xrcc2 (AAA ATPase domain-containing protein)
- xrcc3 (AAA ATPase domain-containing protein)

Further genes annotated to more specific terms (1):
hop2

GO term: DNA strand invasion
The process in which the nucleoprotein complex (composed of the broken single-strand DNA and the recombinase) searches and identifies a region of homology in intact duplex DNA. The broken single-strand DNA displaces the like strand and forms Watson-Crick base pairs with its complement, forming a duplex in which each strand is from one of the two recombining DNA molecules.
Identifier: GO:0042148
Synonyms: Rad51-mediated strand invasion; strand invasion
Parent terms: is a DNA metabolic process; part of DNA recombination
Child terms with annotated genes: meiotic strand invasion (1)
